Organism: Homo sapiens
Source: Rat Genome Database disease ontology annotations
Evidence codes: IAGP association of genotype and phenotype

Genes annotated directly (2):
- LMNA (lamin A/C): IAGP from ClinVar; IAGP from ClinVar PMID:10080180; IAGP from ClinVar PMID:11102973; 5 more
- ZMPSTE24 (zinc metallopeptidase STE24): IAGP from OMIM; IAGP from ClinVar PMID:22718200; IAGP from ClinVar PMID:25741868; 1 more

Disease: restrictive dermopathy 1
A restrictive dermopathy that has material basis in homozygous or compound heterozygous mutation in the ZMPSTE24 gene on chromosome 1p34.
Identifier: DOID:0070369
Synonyms: lethal restrictive dermopathy 1; RSDM1
Parent terms: is a autosomal recessive disease; is a restrictive dermopathy
